Organism: Homo sapiens
Source: miEAA, GO Annotations indirect mature

microRNAs (5):
hsa-let-7b-5p hsa-miR-16-5p hsa-miR-193b-3p hsa-miR-26b-5p hsa-miR-484

microRNA set: omegasome membrane (GO:1903349)
